vasoconstriction
Mus musculus, Gene Ontology annotations

A decrease in the diameter of blood vessels, especially arteries, due to constriction of smooth muscle cells that line the vessels, and usually causing an increase in blood pressure.

Identifier: GO:0042310
Synonyms: negative regulation of blood vessel size
Parent terms: is a blood vessel diameter maintenance
Child terms with annotated genes: vasoconstriction of artery involved in baroreceptor response to lowering of systemic arterial blood pressure (1); norepinephrine-epinephrine vasoconstriction involved in regulation of systemic arterial blood pressure (3); angiotensin-mediated vasoconstriction involved in regulation of systemic arterial blood pressure (4); vasoconstriction of artery involved in ischemic response to lowering of systemic arterial blood pressure (1); vascular associated smooth muscle contraction (20)
Aspect: biological process
Evidence codes: IBA biological aspect of ancestor; IEA electronic annotation; IMP mutant phenotype; ISO sequence orthology; ISS sequence or structural similarity; TAS traceable author statement

Genes annotated directly (14):
- Ace (angiotensin I converting enzyme): involved in, ISO
- Agt (angiotensinogen): involved in, ISO
- Agtr1a (angiotensin II receptor, type 1a): involved in, ISO; IEA
- Cav1 (caveolin 1, caveolae protein): acts upstream of or within, IMP PMID:17098833
- Edn1 (endothelin 1): involved in, ISO; IEA
- Edn2 (endothelin 2): involved in, IEA; ISO
- Edn3 (endothelin 3): involved in, IEA; ISO
- Ednra (endothelin receptor type A): acts upstream of or within, IMP PMID:9826706 | involved in, IEA; IBA; ISO
- Ednrb (endothelin receptor type B): involved in, IEA; IBA; ISO
- Htr2b (5-hydroxytryptamine (serotonin) receptor 2B): involved in, IEA; ISS; ISO
- Pdgfb (platelet derived growth factor subunit B): involved in, TAS PMID:20299672
- Slc6a4 (solute carrier family 6 (neurotransmitter transporter, serotonin), member 4): involved in, ISO; IEA
- Smad6 (SMAD family member 6): involved in, TAS PMID:20299672
- Smtnl1 (smoothelin-like 1): acts upstream of or within, IMP PMID:18310078

Genes annotated directly: involved in, IEA (6):
Adra1a, Adra1b, Bdkrb2, Htr1b, Htr1d, Htr7

Further genes annotated to more specific terms (20):
- Acta2 (actin alpha 2, smooth muscle, aorta)
- Adra1d (adrenergic receptor, alpha 1d)
- Bbs2 (Bardet-Biedl syndrome 2)
- Cacna1g (calcium channel, voltage-dependent, T type, alpha 1G subunit)
- Cd38 (CD38 antigen)
- Comp (cartilage oligomeric matrix protein)
- Cyp2j5 (cytochrome P450, family 2, subfamily j, polypeptide 5)
- Drd5 (dopamine receptor D5)
- Fam3a (FAM3 metabolism regulating signaling molecule A)
- G6pdx (glucose-6-phosphate dehydrogenase X-linked)
- Grip2 (glutamate receptor interacting protein 2)
- Htr2a (5-hydroxytryptamine (serotonin) receptor 2A)
- Manf (mesencephalic astrocyte-derived neurotrophic factor)
- Mkks (McKusick-Kaufman syndrome)
- Myl9 (myosin, light polypeptide 9, regulatory)
- Rap1gds1 (RAP1, GTP-GDP dissociation stimulator 1)
- Rhoa (ras homolog family member A)
- Scnn1b (sodium channel, nonvoltage-gated 1 beta)
- Slc8a1 (solute carrier family 8 (sodium/calcium exchanger), member 1)
- Smpd3 (sphingomyelin phosphodiesterase 3, neutral)
